# mir-7094

Organism: Mus musculus
Source: miEAA, miRBase Family precursor

microRNAs (2):
- mmu-mir-7094-1
- mmu-mir-7094-2
